# ZNF223 (zinc finger protein 223)

Organism: Homo sapiens
Source: ChIP-Atlas target genes
Method: ChIP-seq peaks within 1 kb of the transcription start site, averaged over public experiments; at most 1,000 genes are listed

Genes ranked by mean peak score (457):
FAM156B, FAM156A, TBC1D25, STK10, ADPGK, TPD52L1, SFXN2, ARL3, SARM1, FUCA2, CYP2R1, ZNF529, MOB3A, IZUMO4, SEC24D, TMEM59, ERI1, CCDC181, PWWP3A, CATSPERG, NUDT5, CDC123, SLC17A5, SDCCAG8, CEP170,
RICTOR, ABCB10, YARS1, S100PBP, MFSD12, TIPRL, OCLN, PTPRG, ZNF546, KLHDC10, TIMM44, ECI1, REX1BD, BEGAIN, PPP1R12C, TMEM179B, CDKN1C, RNF125, TMEM9, WWP2, TBC1D4, KAT6B, KCNK2, DBF4B, BTG1,
RFC2, ZNF7, MICAL3, STAT6, RUBCN, FYTTD1, TENT2, ZNF155, OSTF1, NMRK1, ST3GAL6, FGF9, CASC3, MYLK, RAB39A, DTX3, ATF6, SPRY4, INTS11, CPTP, RAB10, ANO5, TMEM14C, ADAMTS1, SHOX2,
SPPL2A, SCARF2, RFXANK, HS3ST3A1, BORCS8, SUV39H2, SF3B1, RPS14, IQCN, WNT7A, GET1, ATL2, GATA2, ZNF165, MLKL, WASF2, RCAN1, WNT2B, TSN, MYOM3, SCAF4, BCL2, ZMPSTE24, SEPHS1, PHF1,
UFM1, SFXN3, PDZD7, LHX1, UBQLN1, B3GNT3, CCDC146, PGLS, NADK2, IGF2BP1, MPRIP, DMAP1, ZNF233, DGAT2, FHIP1A, EFNA1, SRSF4, WNK1, MTMR7, TSLIG3C, ATL1, MOV10, MSRA, EGLN2, DISC1,
DHRS4, KCNN2, CADM2, TGFB1I1, COG2, FRMD4A, TTLL12, RASSF1, TBC1D32, MYL5, ATP5ME, POFUT4, GNE, MTCP1, CMC4, BRCC3, INPP5J, ERAP1, DDX59, ITSN1, CRYZL1, RTRAF, FAM185A, BOLA1, ACLY,
NMRAL1, HMOX2, ABCB6, CMTR1, KRT13, MARK3, TEX19, PELO, ITGA1, UGT3A2, DDX46, RNF187, TMEM185A, GBA1, BRD4, CDO1, ADRB1, CORO2B, URI1, SLC22A4, PLA2G15, POLD4, TMEM181, RBM12, CPNE1,
FBXO21, ADAR, ST3GAL5, TMTC2, RSPH4A, PISD, CMTR2, NTNG2, ESYT2, SPRY2, PHRF1, CRYM, PEX14, MZT2A, WDR37, SLC1A5, HINT3, GNAL, UBE2L3, GOSR1, APCDD1, TTC1, SIRT5, GPR137, ZNF292,
RAB5C, PIGW, MYO19, JAM2, CAMK2D, TBC1D2B, PJA2, LZTR1, PARG, AKR1A1, VPS26C, MCTP1, ARHGEF37, PLEKHH3, C12orf57, PPP2R5B, MRS2, PTS, SLC37A1, SNRNP70, ARFGEF2, RACGAP1, CAMK1, ZNF383, SAC3D1,
PRIMA1, SMC1A, RIBC1, TMEM8B, FAM221B, KICS2, ATP6V0A1, POLR2J3, CNBP, ZNF790, SLC25A45, SPRING1, RNFT2, TEX261, RALB, TMEM14B, CDK14, VANGL1, RBM34, DUSP4, SLITRK5, NDUFB2, ANTXR1, RASD2, GDF15,
MTMR14, TMEM87B, STX16, ZNF565, ZNF146, MCOLN1, ZBED11, BMPR1A, ATP7B, ALG11, SPSB2, ZFP30, MGST3, ZNF382, GDNF, DPF1, ISYNA1, CREB3L2, XPO5, POLH, GPT2, NUMBL, IGDCC4, CASK, BTBD2,
UBA1, PPP1R12A, PDF, NUCKS1, NME1-NME2, NME1, RASGEF1C, NUP35, CYP4F11, DRC8, TMEM221, SPACA6, ECE1, SH3GL2, FRMPD1, ZNF527, POPDC3, NSG1, TMCC3, SMIM8, APBB2, ZBTB9, SPDYE14, SPDYE10, GLS2,
DMKN, DEPDC5, COL6A1, CCL4L2, CCL4, ROPN1L, P4HB, KMT2B, ARNT, CDC42BPA, SLC16A1, ANK3, USP14, RBBP9, UQCC1, ZNF562, BASP1, NISCH, CISD3, TBC1D17, AKT1S1, PAFAH2, LDLR, CCSER1, STX6,
FKBPL, CD2AP, NRN1, CCDC171, ZNF260, PDGFRA, ATXN7L2, ZNF792, SMAP2, RBM43, RGL2, PPFIBP1, CERKL, NME6, FEV, ST6GAL1, SH3BGRL3, MRM3, GLOD4, CCN5, TUBG1, RETREG3, OBSL1, INHA, LYPD5,
HDHD3, COMMD5, ZNF780A, RMDN1, DAPL1, BICRAL, RPL27, HMGA2, CCDC59, BTN2A2, ARSA, PTPN12, HDAC4, ZNF571, ZNF540, TNFRSF19, TMED7-TICAM2, TMED7, RMND5A, BCL9, SELL, TARS3, SYNCRIP, BRWD1, VPS33A,
DDAH2, PAX3, PTH2, GFY, SEC22C, NKTR, MORN3, LRRC73, PPRC1, SPSB1, BTN3A2, A4GALT, SHKBP1, GAGE2C, GAGE2B, GAGE2A, WSCD1, STAMBPL1, ZNF829, ZNF592, ZNF568, ZNF566, GPR85, CBLL1, ACTN2,
SULT1A4, SULT1A3, RMND5B, LGMN, ZNF420, SLC35E2B, HDDC2, PA2G4, TXN2, CNIH3, RNPS1, CA11, LARS2, PTPRU, MYO3A, LINS1, GTF2H4, ASB7, KGD4, ZSCAN31, ZNF345, SLC1A2, CRNDE, FGF2, CADM4,
PRRT4, ASPHD1, XPOT, EFHC1, PRPF3, CDC42EP5, PAXBP1, ZNF71, RBSN, ANXA2R, CCT2, FOXG1, CHUK, PCSK1N, ZNF582, FMNL2, DHX40, ALX1, AFF4, PDE4A, ZNF773, TMEM98, RNF207, NAP1L4, CHRFAM7A,
RTTN, FOXK1, SLC6A6, NOL6, RAB7B, SREK1IP1, CWC27
